Set: deregulations
Species: Homo sapiens
Database: Harmonizome dataset GeneRIF Biological Term Annotations
Set type: biological term
Association: gene-biological term associations from literature-supported statements describing functions of genes
Measurement: association by literature curation

Genes (9):
- CBLB (Cbl proto-oncogene B)
- EGFR (epidermal growth factor receptor)
- FANCC (FA complementation group C)
- LCK (LCK proto-oncogene, Src family tyrosine kinase)
- MIR181A1 (microRNA 181a-1)
- NRG1 (neuregulin 1)
- PTCH1 (patched 1)
- RGS2 (regulator of G protein signaling 2)
- ZAP70 (zeta chain of T cell receptor associated protein kinase 70)
